# PMC5314349-srep42899-s1.xls-7 Down miRNAs 148 genes-Toll-like Receptor Signaling 28

Organism: Homo sapiens
Source: Enrichr library Rummagene signatures
Set type: gene sets mined from supplementary tables of open-access papers
Resource: https://rummagene.com/

Labelled down (28):
- TICAM2 (TIR domain containing adaptor molecule 2)
- ELK1 (ETS transcription factor ELK1)
- MAP2K4 (mitogen-activated protein kinase kinase 4)
- MAP3K7 (mitogen-activated protein kinase kinase kinase 7)
- TOLLIP (toll interacting protein)
- MAP4K4 (mitogen-activated protein kinase kinase kinase kinase 4)
- TRAF6 (TNF receptor associated factor 6)
- TRAF1 (TNF receptor associated factor 1)
- IL1A (interleukin 1 alpha)
- MAPK1 (mitogen-activated protein kinase 1)
- MYD88 (MYD88 innate immune signal transduction adaptor)
- IRAK3 (interleukin 1 receptor associated kinase 3)
- MAPK13 (mitogen-activated protein kinase 13)
- TRAF4 (TNF receptor associated factor 4)
- PPARA (peroxisome proliferator activated receptor alpha)
- IRAK2 (interleukin 1 receptor associated kinase 2)
- TLR5 (toll like receptor 5)
- MAP2K6 (mitogen-activated protein kinase kinase 6)
- IRAK1 (interleukin 1 receptor associated kinase 1)
- IL36B (interleukin 36 beta)
- IRAK4 (interleukin 1 receptor associated kinase 4)
- SIGIRR (single Ig and TIR domain containing)
- TAB1 (TGF-beta activated kinase 1 (MAP3K7) binding protein 1)
- MAPK14 (mitogen-activated protein kinase 14)
- TNF (tumor necrosis factor)
- EIF2AK2 (eukaryotic translation initiation factor 2 alpha kinase 2)
- TLR6 (toll like receptor 6)
- MAP3K14 (mitogen-activated protein kinase kinase kinase 14)

Study: PMC5314349
